# oocyte/zygote/embryo maturation arrest 17

Organism: Rattus norvegicus
Source: Rat Genome Database disease ontology annotations
Evidence codes: ISO sequence orthology

An oocyte/zygote/embryo maturation arrest that is characterized by female infertility due to arrest of the embryo after the first rounds of cleavage or failure to establish pregnancy after implantation and that has material basis in homozygous or compound heterozygous mutation in the KPNA7 gene on chromosome 7q22.1.

Genes annotated directly (1):
- Kpna7 (karyopherin subunit alpha 7): ISO from OMIM; ISO from ClinVar PMID:17576681

Identifier: DOID:0061319
Synonyms: KPNA7-related condition; OZEMA17
Parent terms: is a autosomal recessive disease; is a oocyte/zygote/embryo maturation arrest; is a Female Infertility
